# SPRED1

Organism: Homo sapiens
Source: miEAA, NPInter mature

microRNAs (55):
- hsa-miR-3163
- hsa-miR-2116-3p
- hsa-miR-26b-3p
- hsa-miR-1323
- hsa-miR-3202
- hsa-miR-137-3p
- hsa-miR-4277
- hsa-miR-323b-3p
- hsa-miR-376b-3p
- hsa-miR-31-3p
- hsa-miR-144-3p
- hsa-miR-497-3p
- hsa-miR-376a-3p
- hsa-miR-6838-5p
- hsa-miR-181b-5p
- hsa-miR-616-3p
- hsa-miR-448
- hsa-miR-744-3p
- hsa-miR-7-1-3p
- hsa-miR-30b-3p
- hsa-miR-195-3p
- hsa-miR-374b-3p
- hsa-miR-545-3p
- hsa-miR-15a-3p
- hsa-miR-3148
- hsa-miR-548o-3p
- hsa-miR-520g-3p
- hsa-miR-7-2-3p
- hsa-miR-520f-3p
- hsa-miR-1244
- hsa-miR-335-3p
- hsa-miR-140-3p
- hsa-miR-4326
- hsa-miR-1324
- hsa-miR-602
- hsa-miR-578
- hsa-miR-224-3p
- hsa-miR-802
- hsa-miR-424-3p
- hsa-miR-101-3p
- hsa-miR-665
- hsa-miR-522-3p
- hsa-miR-126-3p
- hsa-miR-1911-3p
- hsa-miR-155-3p
- hsa-miR-888-3p
- hsa-miR-520h
- hsa-miR-92b-3p
- hsa-miR-4328
- hsa-miR-16-1-3p
- hsa-miR-373-3p
- hsa-miR-15b-3p
- hsa-miR-503-5p
- hsa-miR-655-3p
- hsa-miR-194-5p
